microRNA set: protein ubiquitination (GO:0016567)
Species: Mus musculus
Database: miEAA, GO Annotations indirect mature

microRNAs (291):
mmu-miR-3105-3p, mmu-miR-322-5p, mmu-miR-5126, mmu-miR-330-5p, mmu-miR-3473a, mmu-miR-703, mmu-miR-33-5p, mmu-miR-3966, mmu-miR-363-5p, mmu-miR-30a-5p, mmu-miR-3071-5p, mmu-miR-106b-5p, mmu-miR-140-5p, mmu-miR-669j, mmu-miR-152-3p, mmu-miR-222-3p, mmu-miR-326-3p, mmu-miR-3095-3p, mmu-miR-410-3p, mmu-miR-451a, mmu-miR-324-3p, mmu-miR-5119, mmu-miR-532-3p, mmu-miR-1927, mmu-miR-669d-5p,
mmu-miR-1198-5p, mmu-miR-3069-3p, mmu-miR-302a-3p, mmu-miR-3470b, mmu-miR-142a-5p, mmu-miR-7222-3p, mmu-miR-466p-5p, mmu-miR-466b-3p, mmu-miR-216b-5p, mmu-miR-146b-5p, mmu-miR-377-3p, mmu-miR-466m-5p, mmu-miR-5101, mmu-miR-7042-3p, mmu-miR-30e-5p, mmu-miR-221-3p, mmu-miR-138-5p, mmu-miR-105, mmu-miR-3093-3p, mmu-miR-490-5p, mmu-miR-758-3p, mmu-miR-3082-5p, mmu-miR-26a-5p, mmu-miR-466l-5p, mmu-miR-20b-5p,
mmu-miR-5135, mmu-miR-362-5p, mmu-miR-543-3p, mmu-miR-217-5p, mmu-miR-124-3p, mmu-miR-146a-5p, mmu-miR-677-5p, mmu-miR-493-3p, mmu-miR-375-3p, mmu-miR-509-5p, mmu-miR-669i, mmu-miR-3098-5p, mmu-miR-290a-5p, mmu-miR-717, mmu-miR-344d-3p, mmu-miR-467f, mmu-miR-5098, mmu-miR-3105-5p, mmu-miR-466o-3p, mmu-miR-1251-5p, mmu-miR-743b-5p, mmu-miR-466p-3p, mmu-miR-1907, mmu-miR-466q, mmu-miR-511-3p,
mmu-miR-433-3p, mmu-miR-467e-5p, mmu-miR-467b-5p, mmu-miR-669m-5p, mmu-miR-3064-5p, mmu-miR-301b-3p, mmu-miR-3074-1-3p, mmu-miR-1187, mmu-miR-883a-3p, mmu-miR-1906, mmu-miR-297c-5p, mmu-miR-1912-3p, mmu-miR-139-5p, mmu-miR-3057-3p, mmu-miR-681, mmu-miR-466m-3p, mmu-miR-224-5p, mmu-miR-148a-3p, mmu-miR-466g, mmu-miR-297b-3p, mmu-miR-148b-3p, mmu-miR-129-1-3p, mmu-miR-466h-5p, mmu-miR-568, mmu-miR-340-3p,
mmu-miR-1195, mmu-miR-665-3p, mmu-miR-210-3p, mmu-miR-34b-3p, mmu-miR-455-3p, mmu-miR-302d-3p, mmu-miR-5127, mmu-miR-495-3p, mmu-miR-466d-3p, mmu-miR-467g, mmu-miR-804, mmu-miR-30c-5p, mmu-miR-223-3p, mmu-miR-188-3p, mmu-miR-669f-3p, mmu-miR-673-5p, mmu-miR-344e-3p, mmu-miR-3078-5p, mmu-miR-329-3p, mmu-miR-290b-5p, mmu-miR-1905, mmu-miR-199a-3p, mmu-miR-882, mmu-miR-709, mmu-miR-92b-3p,
mmu-miR-9-5p, mmu-miR-511-5p, mmu-miR-669k-3p, mmu-miR-7033-5p, mmu-miR-23a-3p, mmu-miR-1191a, mmu-miR-1928, mmu-miR-188-5p, mmu-miR-674-5p, mmu-miR-466h-3p, mmu-miR-3106-5p, mmu-miR-23b-3p, mmu-miR-466e-3p, mmu-miR-3060-3p, mmu-miR-467h, mmu-miR-181a-5p, mmu-miR-669n, mmu-miR-370-3p, mmu-miR-542-5p, mmu-miR-883a-5p, mmu-miR-150-5p, mmu-miR-190a-5p, mmu-miR-1264-3p, mmu-miR-22-3p, mmu-miR-7054-5p,
mmu-miR-93-5p, mmu-miR-187-3p, mmu-miR-194-5p, mmu-miR-335-3p, mmu-miR-3110-3p, mmu-miR-3093-5p, mmu-miR-141-3p, mmu-miR-24-3p, mmu-miR-199a-5p, mmu-miR-10a-5p, mmu-miR-712-5p, mmu-miR-298-5p, mmu-miR-669m-3p, mmu-miR-466a-5p, mmu-miR-876-5p, mmu-miR-92a-3p, mmu-miR-19b-3p, mmu-miR-3473d, mmu-miR-3103-3p, mmu-miR-214-3p, mmu-miR-743b-3p, mmu-miR-29b-1-5p, mmu-miR-1199-5p, mmu-miR-1941-3p, mmu-miR-669o-5p,
mmu-miR-16-5p, mmu-miR-34b-5p, mmu-miR-669h-3p, mmu-miR-592-5p, mmu-miR-297a-5p, mmu-miR-421-3p, mmu-miR-384-3p, mmu-miR-3969, mmu-miR-20a-5p, mmu-miR-669c-3p, mmu-miR-1897-5p, mmu-miR-182-5p, mmu-miR-185-5p, mmu-miR-34a-5p, mmu-miR-149-5p, mmu-miR-497a-5p, mmu-miR-297b-5p, mmu-miR-15a-5p, mmu-miR-342-5p, mmu-miR-503-5p, mmu-miR-381-3p, mmu-miR-466k, mmu-miR-1192, mmu-miR-3086-3p, mmu-miR-339-5p,
mmu-miR-448-3p, mmu-miR-5125, mmu-miR-3110-5p, mmu-miR-32-5p, mmu-miR-3473c, mmu-miR-1981-5p, mmu-miR-669e-5p, mmu-miR-1960, mmu-miR-466j, mmu-miR-466n-3p, mmu-miR-106a-5p, mmu-miR-302b-3p, mmu-miR-466d-5p, mmu-miR-425-5p, mmu-miR-3471, mmu-miR-466c-3p, mmu-miR-342-3p, mmu-miR-3470a, mmu-miR-136-5p, mmu-miR-3084-3p, mmu-miR-742-3p, mmu-miR-291a-3p, mmu-miR-5116, mmu-miR-125a-5p, mmu-miR-15b-5p,
mmu-miR-1971, mmu-miR-3099-3p, mmu-miR-421-5p, mmu-miR-376c-3p, mmu-miR-494-3p, mmu-miR-155-5p, mmu-miR-10b-5p, mmu-miR-466n-5p, mmu-miR-27a-3p, mmu-miR-3097-5p, mmu-miR-340-5p, mmu-miR-3097-3p, mmu-miR-1933-3p, mmu-miR-129-5p, mmu-miR-1894-5p, mmu-miR-539-3p, mmu-miR-200a-3p, mmu-miR-29b-3p, mmu-miR-195a-5p, mmu-miR-362-3p, mmu-miR-17-5p, mmu-miR-880-3p, mmu-miR-466f-3p, mmu-miR-367-3p, mmu-miR-145a-5p,
mmu-let-7b-5p, mmu-miR-599, mmu-miR-466i-5p, mmu-miR-683, mmu-miR-25-3p, mmu-miR-343, mmu-miR-294-3p, mmu-miR-101a-3p, mmu-miR-541-5p, mmu-miR-3087-3p, mmu-miR-669c-5p, mmu-miR-759, mmu-miR-6999-5p, mmu-miR-1930-5p, mmu-miR-3085-3p, mmu-miR-466i-3p, mmu-miR-129-2-3p, mmu-miR-344b-3p, mmu-miR-363-3p, mmu-miR-146a-3p, mmu-miR-1b-5p, mmu-miR-743a-3p, mmu-miR-31-5p, mmu-miR-3058-5p, mmu-miR-466e-5p,
mmu-miR-7b-5p, mmu-miR-1958, mmu-miR-883b-3p, mmu-miR-292a-5p, mmu-miR-380-3p, mmu-miR-489-3p, mmu-miR-204-5p, mmu-miR-5121, mmu-miR-431-5p, mmu-miR-1896, mmu-miR-144-3p, mmu-miR-466a-3p, mmu-miR-3089-5p, mmu-miR-295-3p, mmu-miR-205-5p, mmu-miR-706
